Gene set: mir184
Species: Homo sapiens
Database: Harmonizome dataset GeneRIF Biological Term Annotations
Set type: biological term
Association: gene-biological term associations from literature-supported statements describing functions of genes
Measurement: association by literature curation

Genes (11):
SOX7, NFATC2, INPPL1, EZR, LAMP1, MIR205, MIR184, MYCN, TNFAIP2, AGO2, AKT2
